SLCO6A1 (Homo sapiens): relations recorded in curated interaction databases

SLCO6A1 interacts with ASAH1 (IntAct/BioGRID) [PMID 28514442]; CASP14 (BioGRID) [PMID 33961781]; CPA4 (IntAct/BioGRID) [PMID 28514442, 33961781]; CTSH (IntAct/BioGRID) [PMID 28514442, 33961781]; EDA (IntAct/BioGRID) [PMID 28514442, 33961781]; H1-2 (IntAct/BioGRID) [PMID 30021884]; H2AZ1 (IntAct/BioGRID) [PMID 30021884]; HAL (IntAct/BioGRID) [PMID 28514442, 33961781]; LAPTM4B (IntAct/BioGRID) [PMID 28514442, 33961781]; PSMD11 (IntAct/BioGRID) [PMID 28514442]; PTPN1 (IntAct/BioGRID) [PMID 28514442, 33961781]; RNASE7 (IntAct/BioGRID) [PMID 28514442, 33961781]; RPL14 (IntAct/BioGRID) [PMID 30021884]; SLC9A1 (IntAct/BioGRID) [PMID 28514442, 33961781]; TGM1 (IntAct/BioGRID) [PMID 28514442, 33961781]; TTYH3 (IntAct/BioGRID) [PMID 28514442, 33961781]; WFS1 (IntAct) [PMID 32814053].